Organism: Homo sapiens
Source: Enrichr library Rummagene signatures
Set type: gene sets mined from supplementary tables of open-access papers
Resource: https://rummagene.com/

Labelled up (35):
- KCNB1 (potassium voltage-gated channel subfamily B member 1)
- PRRC2B (proline rich coiled-coil 2B)
- NELFA (negative elongation factor complex member A)
- CAMK2G (calcium/calmodulin dependent protein kinase II gamma)
- DDX27 (DEAD-box helicase 27)
- RAPGEF1 (Rap guanine nucleotide exchange factor 1)
- GNAI1 (G protein subunit alpha i1)
- NPPC (natriuretic peptide C)
- COG6 (component of oligomeric golgi complex 6)
- ZSWIM8 (zinc finger SWIM-type containing 8)
- GSN (gelsolin)
- UCK1 (uridine-cytidine kinase 1)
- MORN4 (MORN repeat containing 4)
- NDST2 (N-deacetylase and N-sulfotransferase 2)
- SFRP5 (secreted frizzled related protein 5)
- HOGA1 (4-hydroxy-2-oxoglutarate aldolase 1)
- SYNPO2L (synaptopodin 2 like)
- POLN (DNA polymerase nu)
- STOM (stomatin)
- NSD2 (nuclear receptor binding SET domain protein 2)
- DCDC2C (doublecortin domain containing 2C)
- SEC24C (SEC24 homolog C, COPII component)
- POMT1 (protein O-mannosyltransferase 1)
- FOXB1 (forkhead box B1)
- MARVELD1 (MARVEL domain containing 1)
- KLHL6 (kelch like family member 6)
- ZFYVE27 (zinc finger FYVE-type containing 27)
- AVPI1 (arginine vasopressin induced 1)
- STAU1 (staufen double-stranded RNA binding protein 1)
- ASPNAT (aspartate N-acetyltransferase)
- USP54 (ubiquitin specific peptidase 54)
- MYOZ1 (myozenin 1)
- POFUT4 (protein O-fucosyltransferase 4)
- CHCHD1 (coiled-coil-helix-coiled-coil-helix domain containing 1)
- PI4K2A (phosphatidylinositol 4-kinase type 2 alpha)

Gene set: PMC9036065-Table8.XLSX-SP42 Vs SP LP15 Up-Targets
Study: PMC9036065
